FBXO24 (Homo sapiens): relations recorded in curated interaction databases

FBXO24 interacts with AARSD1 (IntAct) [PMID 25036637]; BMPR1B (BIND) [PMID 15761153]; CACYBP (IntAct) [PMID 25036637]; CUL1 (BioGRID) [PMID 25582197]; DDX39A (BioGRID) [PMID 32393512]; E2F1 (BIND) [PMID 12808131]; FKBPL (IntAct) [PMID 25036637]; HDLBP (BioGRID) [PMID 36244648]; HNF4A (BIND) [PMID 14988562]; HSF2 (IntAct) [PMID 25036637]; HSP90AA1 (IntAct/BioGRID) [PMID 22939624, 25036637]; HSP90AB1 (IntAct) [PMID 22939624, 25036637]; NME1 (BioGRID) [PMID 25582197]; NUDC (IntAct) [PMID 25036637]; NUDCD2 (IntAct/BioGRID) [PMID 25036637, 33961781]; NUDCD3 (IntAct) [PMID 25036637]; PRMT6 (IntAct/BioGRID) [PMID 32828318]; PSME3 (BioGRID) [PMID 33961781]; PSME3IP1 (BioGRID) [PMID 33961781]; PTGES3 (IntAct) [PMID 25036637]; PTGES3L-AARSD1 (IntAct) [PMID 25036637]; RAF1 (BioGRID) [PMID 36244648]; SKP1 (BioGRID) [PMID 25582197]; SMAD1 (BIND) [PMID 15761153]; SMURF1 (BIND) [PMID 15761153].
FBXO24 interacts with SRPK2 (BioGRID) [PMID 26167880]; STUB1 (IntAct) [PMID 25036637]; SUGT1 (IntAct) [PMID 25036637]; TAF1 (BIND) [PMID 12808131]; TGFBR1 (BIND) [PMID 15761153].
FBXO24 is in a complex with CUL1 (IntAct) [PMID 14681455, 15520277, 25582197, 32828318, 34445249]; RBX1 (IntAct) [PMID 14681455, 15520277, 25582197, 32828318, 34445249]; SKP1 (IntAct) [PMID 14681455, 15520277, 25582197, 32828318, 34445249].